Organism: Mus musculus
Source: Gene Ontology annotations
Aspect: cellular component
Evidence codes: IBA biological aspect of ancestor

Genes annotated directly (1):
- Kmt5a (lysine methyltransferase 5A): is active in, IBA

GO term: polytene chromosome
A type of chromosome in a polyploid cell, formed when multiple copies of homologous chromosomes are aligned side by side to give a giant chromosome in which distinct chromosome bands are readily visible.
Identifier: GO:0005700
Parent terms: is a chromosome
